Epilepsy, Akinetic
Homo sapiens, DisGeNET, curated associations

UMLS: C0347869
Class: Disease or Syndrome

Associated genes (4):
- CACNB4 (calcium voltage-gated channel auxiliary subunit beta 4): score 0.30; CTD; 1 papers
- CHRNA7 (cholinergic receptor nicotinic alpha 7 subunit): score 0.30; CTD; 1 papers
- SCN1A (sodium voltage-gated channel alpha subunit 1): score 0.30; CTD; 1 papers
- JRK (Jrk helix-turn-helix protein): score 0.30; CTD; 1 papers
